GO term: aromatic amino acid transmembrane transporter activity
Species: Arabidopsis thaliana
Database: Gene Ontology annotations
Description: Enables the transfer of aromatic amino acids from one side of a membrane to the other. Aromatic amino acids have an aromatic ring.
Identifier: GO:0015173
Parent terms: is a carboxylic acid transmembrane transporter activity
Child terms with annotated genes: L-histidine transmembrane transporter activity (5)
Aspect: molecular function
Evidence codes: IDA direct assay; IMP mutant phenotype

Genes annotated directly (2):
- ANT1 (aromatic and neutral transporter 1): enables, IMP PMID:11299361
- AT5G65990 (Transmembrane amino acid transporter family protein): enables, IDA PMID:27925655

Further genes annotated to more specific terms (5):
- AAT1 (amino acid transporter 1)
- BAC2 (Mitochondrial substrate carrier family protein)
- CAT4 (cationic amino acid transporter 4)
- LHT1 (lysine histidine transporter 1)
- MBAC1 (Mitochondrial substrate carrier family protein)
